Organism: Homo sapiens
Source: ChEA3 tissue library, pancreas
Content: genes co-expressed with the factor in samples of this tissue

Co-expressed genes (300):
CTPS1, PSMC4, TYMS, RRM2, EIF3B, HOXC12, CGAS, PAF1, KIF4A, EIF3K, MCOLN2, CDCA5, HOXC13, CEP55, HMX2, CYB5R2, MRPS12, UBE2S, TPX2, MYBL1, CDCA8, RP11-125H8.1, FBXO27, TIMM50, ARHGAP11A,
HHIPL2, FBL, SH2D5, FOXO1B, SNX18P7, VAX1, MT1L, TMEM278, MELK, RRS1, CABYR, RP11-496I2.5, MED29, RGS20, CTB-14A14.2, RP11-501C14.7, CLTA, CCT6A, DRAP1, U2AF2, CIP2A, SRSF2, BIRC5, RACGAP1, ZNHIT6,
RP11-126O22.1, MRTO4, ALYREF, FBXO17, HMX3, BTG4, HJURP, B4GALNT1, CENPA, HOXC10, RPS16, PRAME, ADORA2B, BUB1, FHL2, SPDYE17, RP11-71B7.1, KCTD5, ZNF878, PRC1, MRGBP, PRR35, SPAG5, SLC35F2, CARD18,
CENPO, HOXC11, OVOL3, NOLC1, CBX3, POLR1E, BUB3, NCAPG2, DDIAS, BNIP3P11, GINS1, RP11-55J15.2, ATIC, KIF23, DNAJC9, PAX2, NFKBIB, RP11-216L13.21, PRIM2, HASPIN, AURKA, CDC20, HSF2BP, NCAPH, VIM,
ERCC6L, RFLNB, OR2AG2, AC008427.2, NSUN2, CHRNA10, ALX4, KRT32, BARX1, PSRC1, CDCA7, AKT2, RP11-564D11.3, CENPI, ACOT12, CEND1, TWNK, KIF2C, ANKRD63, BUB1B, ZNF239, WDR76, AC114776.1, EIF5A, RAD54L,
CFL1, TBX1, SRM, CIMAP1D, RUMY1, KIF11, TRIP13, ATP8B3, POLA2, SARS2, CHEK1, HNRNPAB, UBE2M, SUPT5H, SPDL1, FAM53A, CCDC137, GATA2, ELOVL2, GNA12, WT1, AVPR2, RPL29P23, HSPA8, ELMOD1,
PLK1, RHOG, RUMY4, DLX2, ECT2, NRIP3, SAMD4B, CNTROB, ZWINT, PSMD13, DEPDC1, MED15P5, EMD, FIGNL1, HOXB7, CCNE1, SGO2, PCOLCE2, DUXAP8, PGAM1, RBM24, IRAK1, RUMY2, ORC1, PFN1,
LRRC46, GARIN2, ZNF780B, GRHPR, UCK2, PIMREG, ANLN, KIFC1, DKC1, TTPA, MCM2, NEMP1, RP1-302G2.5, MCTS2, CENPH, TSR1, E2F1, HNRNPA2B1, H3P4, WNT5B, GOLM2P1, OIP5, DPH2, ESX1, PUS1,
MSH2, POGLUT3, UNG, PCYT1A, PABIR2, STIL, ENTR1, LRRC14B, HSP90AB1, AC010900.2, AC090505.5, GDF5, NXN, RP11-834C11.12, BRME1, ANAPC7, MGAT5B, RNF182, PGAM5, TP53TG3B, SPDYE12, SPDYE20P, RP11-561N12.6, SENP3, DBF4,
PA2G4, GAS2L3, MRPL12, CDC7, HYLS1, DDX43, SHCBP1, RCC1L, RBFA, CTAGE7P, WDR62, FAM43A, RFC4, ACP7, OOEP, GEMIN4, GAR1, RIC8A, AFAP1L2, CCNB1, PXN, DNAAF5, FEN1, FASTKD4, HERC4,
AKT1S1, ERLIN1, HTR1B, TCP1, HOXC6, STIP1, DNAJC11, ZNF215, CCT5, MCM4, UHRF1, SATB2, IL31RA, USP39, PSMD2, NDC80, KNSTRN, TEDC2, RASL11A, RP11-146E13.5, MCM8, INHBB, FLVCR2, H2AX, STOX1,
RP11-654E17.2, TOPBP1, DHX33, NOC2L, FANCI, PPIA, RP13-766D20.1, DDX56, NCEH1, STOML2, EIF3EP1, RUVBL1, POFUT1, DSCC1, NDC1, ADISSP, C1orf216, ZWILCH, EIF4G2, RAD51, DLK2, ESPL1, E2F3, PAK2, OTUB2

Transcription factor: ATF5 (activating transcription factor 5)
